Organism: Homo sapiens
Source: ChEA3 tissue library, other lower GI
Content: genes co-expressed with the factor in samples of this tissue

Co-expressed genes (300):
CTA-246H3.8, HMGB1P36, RP11-293A21.2, TOMM20P2, AC010522.1, COX7A2P1, DUXB, HSPE1P25, RPL21P65, RP11-231I13.2, AGPAT5, RP11-409K20.7, AKR1B1P1, SNX18P25, COX4I1P2, RP11-476B13.2, USP47, RP1-137F1.3, CTAGE8, ATP2C1, FAM32BP, RP11-266E8.2, RANP8, RP11-471L13.3, RPL23AP78,
CTNNAL1, SESTD1, RPF2P1, EIF5A2P1, GYG1P3, RP11-123N4.4, TXNIP, SLC44A1, RP11-339A11.1, TBCK, FCF1P1, RP4-545C24.5, TRAV17, HLA-Z, MET, CEP95, ZNF514, DPRXP3, HNMT, CALM1P2, WDR19, ANKRD10, DDX5, USP32P1, OR6T1,
AVPR1A, RP11-195E2.1, UBN2, ZBTB10, KRT8P43, POGZ, RBL2, KRT16P1, RP11-419M24.1, RP11-126O22.6, FNTA, CYCSP24, OR2K2, OGA, GYG1P1, TJP1, RP4-682E18.1, BICD1, NLN, ALG13, ATP6V1A, PRB4, UQCRFS1P2, RP11-317G22.2, SETSIP,
CTBP2P3, RP11-399F4.1, RP11-629O1.4, DNAJC8P1, SPTLC3, NAA11, MAP3K5, CECR2, RP11-259G18.3, SERINC5, ELK4, RUFY3, SLC37A3, RP11-423F24.3, CDH12P2, RC3H2, SF3B1, FAM8A5P, PTPN20CP, MTCYBP14, TMEM165, TMTC4, VEZT, TXNRD3, DEFB108B,
MYO5C, DMTF1, DDI2, NT5C2, KLF8, MTR, KRT18P38, RP11-302F12.1, ZC3HAV1, GABRP, GOLGA6L5P, MFHAS1, MANSC4, EYA3, RPL12P9, MCCC2, MTCO1P27, RARS1P1, TCF12, MAPK6, IL1R1, OR51B2, DPY19L2P1, CAPRIN1, THA1P,
USP48, NCOA3, NAALAD2, GCSAML, AP1G1, HERC2P9, IDO1, PHYHIPL, VLDLR, RP4-612C19.1, PPM1B, USP17L15, RGL1, PSME4, IVNS1ABP, BTRC, CAB39P1, RESF1, PRPF3, TRIM27, SRMP2, LRATD2, BNIP3P22, FNBP4, S100PBP,
ID4, XBP1P1, RAB11FIP1P1, MTMR10, CDYL2, RNF180, SLC15A4, PTPN12, LEPR, BMAL1, UBE2FP2, CLPSL1, RP11-107F6.4, SINHCAF, HECTD1, TRPC6, TGFB2, AGK, NAPG, PARP6, ARHGAP21, ATR, ZNF740, ZNF248, IL6ST,
XPR1, DHX15, DDX17, VPS41, CABS1, SLC33A1, MSANTD2, TCAIM, KCTD9P5, RBM6, RAB11A, KANSL1L, VCAN, TFAMP1, C2CD4A, ZNF621, NAA50, ATXN1L, CLK4, ARRDC3, OGT, XXBAC-B562F10.11, TBC1D4, RP5-1042K10.12, TUT7,
UBE2H, PLEKHA1, RP11-93M12.1, REV3L, RBBP8, RBM5, AGO4, SLK, RP11-248J23.5, RANBP2, SPAG9, KLHL12, MITF, SLC1A1, WDFY3, ADGRL4, B4GALNT2, ZNF41, FAM151B, WDR35, SLF2, LEPROT, TUB, PRICKLE2, ENTPD4,
C10orf62, ZNF436, TSEN15P2, GTF2I, ZMYM2, CDK13, CUL4A, CLK1, KCNC4, LHFPL5, FLRT2, UBR5, MRTFB, NFX1, HSPA8P15, PAIP2B, IQGAP1, CMTM6, AC006130.4, SHC4, TMEM260, DYNLT3, AC024560.3, FKBP6, SLC9D1,
GOLGA8A, PLCL1, ADAM30, REV1, NFAT5, RP11-1394O16.1, FAN1, WDR27, HSDL1, DOCK5, RP11-192M23.1, IGBP1P1, RP11-295D4.7, RNF150, AC090954.5, AC069257.6, ACP3, AVIL, SEC14L5, TC2N, ZNF37BP, MED23, HAL, OR1H1P, CYP2C61P,
COG3, ELP1, CTD-2062A1.2, PGBD2, CTD-2521M24.13, ATL3, ZNF841, DCAF13P2, PCF11, MON2, ZNF75D, ZNF638, SIX4, LONRF2, PAN3, RASA2, RP11-631M21.7, EFHC1, GRAMD1C, RP11-430A19.2, CR769776.3, NUDT13, ZNF562, INTS10, RAPH1

Transcription factor: NANOGP8 (Nanog homeobox retrogene P8)
